# H3K4me3 megakaryocyte mm9

Organism: Mus musculus
Source: Enrichr library ENCODE Histone Modifications 2015
Set type: genes marked by a histone modification in a cell type, from ChIP-seq
Resource: http://genome.ucsc.edu/ENCODE/downloads.html

Genes (2441):
1500009L16Rik, 1500012K07Rik, 1700003M07Rik, 1700008J07Rik, 1700010I14Rik, 1700028E10Rik, 1700052K11Rik, 1700064M15Rik, 1700065D16Rik, 1700088E04Rik, 1700113A16Rik, 1700120C14Rik, 1700123M08Rik, 1700125G02Rik, 1810024B03Rik, 1810030O07Rik, 1810034E14Rik, 1810044D09Rik, 1810062G17Rik, 2310022A10Rik, 2310034G01Rik, 2310068J16Rik, 2310069B03Rik, 2310069G16Rik, 2410002F23Rik,
2410124H12Rik, 2410137M14Rik, 2610020C07Rik, 2810001G20Rik, 2810002D19Rik, 2810025M15Rik, 3110001I22RIK, 3110009E18Rik, 3110021A11Rik, 3110040N11Rik, 4732416N19Rik, 4833417C18Rik, 4921513I03Rik, 4930404I05Rik, 4930425O10Rik, 4930429F24Rik, 4930433N12Rik, 4930444P10Rik, 4930452A19Rik, 4930478L05Rik, 4930481A15Rik, 4930483J18Rik, 4930520O04Rik, 4930528A17Rik, 4930549G23Rik,
4930550C14Rik, 4930555B11Rik, 4930563E18Rik, 4930563M20Rik, 4930570G19Rik, 4931419H13Rik, 4932412D23Rik, 4933406K04Rik, 4933417D19Rik, 4933427E11Rik, 4933430H16Rik, 5031410I06Rik, 5031434O11Rik, 5330413P13Rik, 5730408K05Rik, 5730409E04Rik, 5730522E02Rik, 5830432E09Rik, 6030498E09Rik, 6430562O15Rik, 6430571L13Rik, 6530411M01Rik, 9030404E10Rik, 9230116N13Rik, 9430015G10Rik,
9430037G07Rik, 9430083A17Rik, 9530026F06Rik, 9530082P21Rik, 9930111J21Rik1, 9930111J21Rik2, A330035P11Rik, A330041J22Rik, A330069E16Rik, A630077J23Rik, A730020E08Rik, A730056A06Rik, A930003O13Rik, AA414768, AA987161, Aadat, Aasdh, Aasdhppt, Abca2, Abca5, Abca8b, Abcb8, Abcc10, Abcc4, Abcc8,
Abcd4, Abcg2, Abhd1, Abhd13, Abhd18, Acbd7, Accs, Acin1, Acot12, Acp1, Acsf2, Actl6b, Actn2, Actr10, Acy1, Acyp2, Adam23, Adam3, Adam9, Adamts15, Adamtsl1, Adarb1, Adgb, Adgra3, Adgrg5,
Adgrl4, Adgrv1, Adipor2, Adprhl1, Adprm, Adra1d, Adra2b, Aebp1, AF529169, Afdn, Afg2a, Agbl4, Agbl5, Agfg2, Agl, Ago3, Ago4, Agpat4, Ahi1, Ahsa1, AI118078, AI197445, AI317395, AI429214, AI464131,
AI837181, Aif1l, Aifm1, Aifm3, Aimp2, Aire, AK129341, Ak5, Akain1, Akap8, Akr1b8, Akt3, Aldh1a3, Aldh3a2, Alg10, Alg14, Alg3, Alg6, Alkal1, Alkbh3, Alpl, Amacr, Amer3, Amotl1, Anapc4,
Angpt4, Ankib1, Ankmy2, Ankrd11, Ankrd26, Ankrd28, Ankrd29, Ankrd40, Ankrd42, Ankrd45, Ankrd60, Anks1b, Ano3, Antkmt, Antxr2, Anxa5, Aoah, Ap1ar, Ap1s2, Ap3s2, Ap5z1, Apba1, Hap1, Apex2, Aph1a,
Aplp2, Apmap, Apobr, Apol7d, Apoo, Apoo-ps, Ar, Arap2, Areg, Arfgap1, Arfgap2, Arfgef1, Arfgef3, Arhgap20, Arhgap27os3, Arhgap42, Arhgap8, Arhgef16, Arhgef28, Arhgef7, Arid3c, Arid4a, Arid4b, Arl16, Arl3,
Arl6, Armc1, Armc10, Armc2, Armcx5, Armh1, Armh4, Arnt2, Arsk, Arxes1, Arxes2, Asb7, Ascl4, Atad1, Atad3a, Atad3aos, Atad5, Atat1, Atf2, Atg13, Atg14, Atg5, Atm, Atoh1, Atoh7,
Atp12a, Atp13a3, Atp1a3, Atp1b1, Atp5if1, Atp5mc3, Atp6ap1, Atp6v1a, Atp6v1c2, Atp8b3, Atrip, Atrnl1, Rad54l, AU019990, AU040320, AU041133, Aven, AW549877, AW554918, B230206H07Rik, B230319C09Rik, B3galnt1, B4galnt3, B930059L03Rik, B9d1,
Bacc1, Bad, Bag4, Bag5, Baiap2, Baiap2l1, Bank1, BB557941, Bbip1, Bbln, Bbs10, Bbs7, BC005624, BC021614, BC029214, BC055324, Bcam, Bcas3, Bccip, Bche, Bcl11b, Bcl2a1b, Bcl2a1d, Bcl6b, Bcl9,
Bcs1l, Bdh2, Bend3, Bend5, Bend7, Bhlha15, Bicc1, Birc5, Bloc1s1, Bloc1s3, Blvra, Bmal1, Bmp6, Bmp7, Bmp8b, Bmpr1a, Bmpr2, Bms1, Bmyc, Boll, Bop1, Borcs8, Bpi, Bpnt1, Brca2,
Brd10, Brd9, Brinp2, Brix1, Brsk2, Btbd10, Btd, Bzw1, C030034L19Rik, C130036L24Rik, C130060C02Rik, C1ql3, C1qtnf1, C1qtnf2, C2cd2l, C2cd4c, C3ar1, C5ar2, Ca13, Ca4, Cacna2d1, Cacnb1, Cacnb2, Cadps2, Calhm5,
Calhm6, Camk2n2, Camkv, Card10, Carmil3, Cask, Caskin1, Castor2, Casz1, Cbfa2t2, Cbll1, Cbln1os, Cbln4, Cbr1, Cbs, Cbx7, Cc2d2a, Ccbe1, Ccdc137, Ccdc138, Ccdc167, Ccdc180, Ccdc24, Ccdc28a, Ccdc28b,
Ccdc30, Ccdc39, Ccdc40, Ccdc43, Ccdc6, Ccdc62, Ccdc77, Ccdc81, Ccdc92b, Ccdc97, Cchcr1, Ccl21a, Ccl21b, Ccl26, Ccne1, Ccnf, Ccser2, Cct6a, Cd226, Cd248, Cd300ld, Cd302, Cdc14b, Cdc25b, Cdc40,
Cdc50a, Cdca2, Cdh18, Cdh2, Cdh20, Cdh4, Cdhr1, Cdk15, Cdk16, Cdk5rap3, Cdr2, Ceacam10, Cecr2, Celf6, Cenatac, Cenpi, Cenpk, Cenpq, Cep112, Cep19, Cep192, Cep55, Cep78, Cep83, Cept1,
Cerkl, Cerox1, Cetn3, Cfap100, Cfap144, Cfap161, Cfap20dc, Cfap263, Cfap299, Cfap300, Cfap68, Cfap69, Cfdp1, Cftr, Cgn, Cgnl1, Cgref1, Ch25h, Chchd1, Chdh, Chga, Chid1, Chmp4c, Chn1, Chp2,
Chpt1, Chst10, Chst13, Ciao2b, Cidea, Cideb, Cimip5, Cip2a, Cipc, Cirsr, Clca1, Clcc1, Clcn2, Clcn3, Cldn11, Clec1a, Clec2l, Clec4a3, Clgn, Clic5, Clmn, Cln6, Clpx, Clstn1, Clstn2,
Cltb, Cnbd2, Cnih2, Cnksr2, Cnot2, Cnpy4, Cnr1, Coa6, Coa7, Coa8, Cobl, Cobll1, Cog8, Col27a1, Col4a1, Col4a2, Col4a3, Col5a1, Col5a3, Col8a2, Commd5, Coprs, Coq3, Coq6, Coq8b,
Coro1c, Cox10, Cox4i2, Coxfa4, Coxfa4l3, Cpm, Cpne8, Cr1l, Crabp1, Creb3l1, Crebbp, Crip1, Crlf1, Crmp1, Crocc, Cse1l, Cstad, Ctdp1, Ctnna2, Ctns, Ctxn1, Cuedc1, Cul9, Cutal, Cxcl1,
Cxcl10, Cxcl11, Cxcl2, Cxcr2, Cyb561, Cyb5b, Cyb5r2, Cygb, Cyp26a1, Cyp27a1, Cyp2j9, Cyp2s1, Cyp4b1-ps2, Cyp4f17, Cyp4f39, Cyp4v3, Cystm1, Cyth2, Czib, D130043K22Rik, D17H6S53E, D430020J02Rik, D430041D05Rik, D5Ertd605e, D630003M21Rik,
D630023F18Rik, D930007P13Rik, D930020B18Rik, Dach2, Dagla, Dapk2, Daw1, Dbnl, Dcaf1, Dcaf13, Dcaf6, Dcbld1, Dchs1, Dctn1, Dctn3, Dcun1d3, Ddb2, Ddit4l, Ddx19a, Ddx42, Ddx56, Ddx60, Cr2, Depdc5, Derl3,
Desi1, Dffb, Dgat2, Dgcr6, Dgkb, Dgkh, Dhfr, Dhps, Dhrs1, Dhrs13, Dhrs7b, Dhtkd1, Dhx38, Diablo, Dipk1a, Dipk1c, Dipk2b, Diras1, Dis3, Disp2, Dixdc1, Dleu2, Dlg3, Dlgap3, Dlgap4,
Dll3, Dll4, Dlx4, Dmac1, Dmac2, Dmrt3, Dmtf1, Dmtn, Dmxl2, Dnaaf10, Dnaaf5, Dnai2, Dnai4, Dnaja4, Dnajb3, Dnajc17, Dnajc18, Dnase2a, Dnm3os, Dnttip2, Doc2b, Dock1, Dock4, Dock6, Dock7,
Dock9, Dok5, Dok6, Dolk, Donson, Dpcd, Dpep2, Dpp10, Dpp7, Dpyd, Dram1, Drc1, Drc2, Drc4, Drd1, Drd4, Dscam, Dtl, Dtnb, Dtwd2, Dtx1, Duox2, Dus4l, Dusp16, Dusp22,
Dusp8, Dydc1, Dync2h1, Dync2i1, Dync2i2, Dync2li1, Dynlt2a2, Dynlt2a3, Dynlt2b, Dyrk1a, E330013P04Rik, Ear1, Ebag9, Echdc3, Echs1, Eci1, Edem3, Edn3, Efcab12, Efcab7, Efemp2, Efhc1, Efnb2, Egfl7, Egflam,
Egr4, Ehbp1, Ehhadh, Eid1, Eif1ad, Eif2s1, Eif2s3y, Eif5a2, Ell3, Elmod2, Elmod3, Elovl2, Elovl3, Elp2, Eme2, Eml3, Eno4, Enpp1, Enpp2, Entpd4, Entrep1, Entrep2, Eomes, Epb41l5, Epb42,
Epha1, Epha3, Ephb3, Ephb4, Ephx2, Epm2aip1, Epop, Erap1, Erc2, Ercc6l2, Ercc8, Erg28, Eri2, Erich1, Erlec1, Ermardl2, Errfi1, Esf1, Esrp1, Etaa1, Etfdh, Ets1, Ets2, Etv4, Etv5,
EU599041, Evc, Evx2, Ewsr1, Exo5, Exoc3, Exosc1, Exosc10, Exosc5, Exosc9, Exph5, F630206G17Rik, Fa2h, Faap20, Fadd, Fads6, Fahd1, Fahd2a, Fam114a2, Fam124a, Fam131b, Fam131c, Fam135a, Fam151b, Fam167a,
Fam167b, Fam184a, Fam184b, Fam187b, Fam193b, Fam220a, Fam241b, Fam3a, Fam81a, Fam89a, Fanca, Fancf, Fanci, Farp1, Farp2, Fars2, Farsb, Fastkd5, Fau, Faxc, Fbln5, Fbn2, Fbp1, Fbxl12os, Fbxl21,
Fbxo17, Fbxo25, Fbxo30, Fbxo32, Fbxo4, Fbxo43, Fbxo46, Fbxo47, Fbxo48, Fbxw4, Fchsd1, Fcrl2, Fdxacb1, Fdxr, Fgd6, Fgf12, Fgf5, Fhdc1, Fhip1b, Fhl2, Fig4, Fign, Fignl1, Filip1, Flii,
Flt3, Flt3l, Flt4, Flvcr2, Fmn1, Fnbp1, Fndc3b, Focad, Foxd2, Foxi3, Foxp2, Fra10ac1, Frem3, Frmd3, Frmd5, Frmpd1, Frzb, Fsaf1, Fsip1, Fstl1, Fstl5, Fthl17d, Fto, Fuom, Fxn,
Fzd4, Fzd6, Fzd8, G3bp1, Gabpa, Gabra2, Gabrd, Gabrq, Galnt16, Gata3, Gata4, Gatm, Gbp5, Gbp6, Gbp8, Gbp9, Gbx1, Gcc2, Gcgr, Rgs16, Gdf9, Gdnf, Gdpd1, Gdpd5, Gemin6,
Gemin8, Get1, Gfer, Gfod2, Gfpt1, Gfra3, Ggh, Ggn, Ggnbp1, Ghdc, Ghrhr, Gipc3, Gkap1, Glb1l2, Glg1, Gli2, Glmn, Glod4, Glrb, Glrp1, Gls2, Glt28d2, Glt8d2, Cycs, Gm10190,
Gm10548, Gm10638, Gm10825, Gm11627, Gm12359, Gm12409, Gm12830, Gm13272, Gm13285, Gm14393, Gm15408, Gm15787, Gm16702, Gm16894, Gm17769, Gm1943, Gm19466, Gm19710, Gm20554, Gm20754, Gm2381, Gm266, Gm3336, Gm3500, Gm3716,
Gm5134, Gm5141, Gm527, Gm5577, Gm6034, Gmds, Gmeb2, Gna15, Gnai3, Gnl1, Gnmt, Gnpat, Golga1, Golm2, Gopc, Gosr2, Gp9, Gpalpp1, Gpat3, Gpatch11, Gpatch3, Gpatch4, Gpc1, Gpc5, Gphn,
Gphr, Gpr153, Gpr155, Gpr156, Gpr158, Gpr160, Gpr165, Gpr176, Gpr180, Gpr4, Gpr55, Gpr75, Gpr83, Gprasp1, Gprasp3, Gprc5a, Gprc5b, Gprin1, Gprin3, Gpt2, Gpx7, Gramd1b, Grb14, Greb1, Grhl2,
Gria2, Grik2, Grip1, Gripap1, Grk4, Grm2, Gsdmd, Gstm1, Gstm5, Gtf2a1l, Gtf2f1, Gtf2h1, Gtf2ird2, Gtpbp2, Gucy1a2, Gulo, Gvin-ps6, Gys1, H1f6, H2-DMb1, H2-Q10, H2-Q6, H2-Q7, H2-Q9, H2ac15,
H2ac22, H2az2, H2bc27, H2bc7, H3c11, H3c13, H3c2, H3c7, H4c6, Hadha, Hadhb, Hars1, Haus2, Haus5, Hax1, Hba-x, Hcfc2, Hdac10, Hdac11, Hdac6, Hddc3, Hdlbp, Heatr5b, Hectd2, Henmt1,
Hes6, Hexd, Hey2, Hfm1, Hgs, Hgsnat, Hint2, Hint3, Hip1, HIST1H2AP, Hltf, Hlx, Hmbox1, Hmg20a, Hmgxb3, Hnf4g, Hoatz, Homez, Hook1, Hook2, Hoxc5, Hoxd1, Hoxd3, Hoxd8, Hrct1,
Hrk, Hsd17b2, Hsd17b4, Hsdl2, Hsf1, Hsf4, Hspa12a, Hspa9, Hspd1, Htr3a, Htr7, Htra1, Htra2, Hunk, Hykk, Hypk, Ica1l, Icam1, Icosl, Idh1, Ifit3, Ifit3b, Ifitm10, Ifnb1, Ifnlr1,
Ift27, Ift52, Ift57, Ift74, Ift88, Igbp1, Igsf10, Ikbkb, Ikzf4, Ikzf5, Il12rb2, Il17rb, Il18bp, Il20ra, Il27ra, Il4i1, Il9r, Ildr2, Ilf2, Immp1l, Imp4, Inava, Ing2, Insrr, Ints1,
Invs, Ipo9, Iqcb1, Iqcf1, Iqsec1, Irak1bp1, Ireb2, Irf6, Irgc, Irs4, Islr2, Itga3, Itga8, Itgb4, Itih5, Itsn1, Jag2, Jagn1, Jakmip3, Jhy, Kank1, Kantr, Kash5, Kat8, Katnal2,
Katnb1, Kbtbd12, Kbtbd4, Kbtbd6, Kbtbd8, Kcnb1, Kcnh1, Kcnh6, Elk1, Kcnip3, Kcnj10, Kcnk15, Kcnma1, Kcnn3, Kcnq1, Kcnq3, Kctd13, Kctd16, Kctd21, Kdm1b, Kdm4d, Kdm8, Khdrbs2, Khsrp, Kif26b,
Kif3a, Kif4, Kif6, Kif9, Kifap3, Sco1, Kitl, Kiz, Klc3, Klf15, Klf8, Klhdc9, Klhl12, Klhl13, Klhl36, Klhl4, Klrd1, Kpna1, Kpnb1, Kptn, Krabd3, Krit1, Krt18, Krt222, Krtap5-20,
Krtcap2, Ksr2, L1cam, L3mbtl3, L3mbtl4, Large2, Larp1b, Larp6, Larp7, Lats2, Ldlrad4, Leng9, Letm2, Letmd1, Lgi1, Lhfpl5, Lhx2, Lhx8, Lig3, Lima1, Lingo3, Lingo4, Lix1l, Lmbr1, Lmo1,
Lmo7, Lmtk2, Lmx1b, LOC100503280, LOC100861615, LOC666331, Loxl2, Loxl4, Lpar3, Lpcat3, Lpin3, Lppos, Lrat, Lrba, Lrif1, Lrig1, Lrig3, Lrp11, Lrpprc, Lrr1, Lrrc20, Lrrc27, Lrrc34, Lrrc36, Lrrc3b,
Lrrc43, Lrrc49, Lrrc8e, Lrrc9, Lrrtm3, Lrtm2, Lsm14b, Lta4h, Ltbp4, Ltc4s, Lyar, Lynx1, Lyplal1, Lyrm4, Lyrm7, Lyset, Lysmd4, Lyve1, Lztr1, Lzts3, Mad1l1, Maf1, Magi1, Magi3, Magohb,
Mall, Maneal, Map10, Map1a, Map2, Map3k15, Map3k7, Gck, Map9, Mapk8ip1, Mapkapk5, Mapre3, Marchf10, Marcks, Mark1, Mast3, Matcap2, Matk, Mblac1, Mblac2, Mc5r, Mcam, Mcat, Mctp1, Mcts2,
Mcub, Mdga1, Me3, Meaf6, Med26, Med8, Mef2b, Megf9, Mei4, Meiob, Meis3, Meltf, Metap1d, Mettl13, Mettl15, Mettl18, Mettl26, Mettl4, Mfap3, Mfsd1, Mfsd8, Mgarp, Mgat5b, Mgst3, Miip,
Mir1193, Mir129-2, Mir1894, Mir1907, Mir1949, Mir203, Mir207, Mir21a, Mir299a, Mir301b, Mir3088, Mir3095, Mir3968, Mir423, Mir431, Mir466, Mir467a-8, Mir5112, Mir5126, Mir5133, Mir5136, Mir543, Mir598, Mir679, Mir682,
Mir686, Mir7-2, Mir713, Mir762, Mir9-2, Mirlet7i, Mis18a, Mitd1, Mixl1, Mks1, Mlh3, Mlkl, Mllt3, Mlph, Mmab, Mme, Mmp28, Mmp8, Mmut, Mnx1, Mocos, Mocs2, Morf4l1-ps1, Mospd2, Moxd1,
Mpdz, Mpi, Mplkip, Mpv17l, Mpzl1, Mpzl3, Mras, Mrc2, Mrfap1, Mrm3, Mroh5, Mrpl1, Mrpl13, Mrpl14, Mrpl16, Mrpl27, Mrpl30, Mrpl32, Mrpl37, Mrpl39, Mrpl45, Mrpl51, Mrps10, Mrps18c, Mrps23,
Mrps34, Mrtfa, Mrto4, Msantd2, Msi1, Msrb3, Msto1, Mtbp, Mtcl1, Mtmr10, Mtmr7, Mtnr1a, Mtrfr, Mturn, Mtus1, Mtus2, Mtx1, Mtx2, Mycbpap, Myh14, Myl9, Myo5c, N4bp2l1, Naaa, Nacc1,
Nae1, Nap1l3, Nat10, NAT6, Nat8f1, Nat8f4, Nav2, Nbeal1, Ncapd3, Ncapg2, Ncbp1, Nccrp1, Ncdn, Nck1, Ncln, Ncmap, Ncoa7, Ndor1, Ndufa1, Ndufa11, Ndufa12, Ndufa2, Ndufaf4, Ndufaf5, Ndufaf6,
Ndufaf8, Ndufb3, Ndufb5, Ndufs3, Ndufs6, Ndufs8, Nebl, Necab3, Nectin2, Negr1, Nek1, Nek9, Nemf, Neo1, Nes, Neto1, Neurl1a, Neurl4, Neurog1, Nf1, Nfatc2ip, Nfkbib, Nfkbiz, Nfs1, Nfx1,
Nfya, Ngdn, Ngrn, Nhej1, Nherf1, Nhsl1, Ninl, Nipa1, Nipal1, Nipal2, Nipal4, Nit2, Nkapl, Nkx1-2, Nln, Nlrp10, Nlrp1a, Nmbr, Nme2, Nmt1, Nmu, Nnat, Nnt, Noazfp, Nod1,
Nog, Nol10, Nol4, Nop9, Nosip, Nostrin, Notch4, Nox4, Noxo1, Npl, Npr2, Nprl2, Npsr1, Npy, Npy4r, Nr6a1, Nrg4, Nrip3, Nrk, Nrsn1, Nrxn1, Nsg1, Nt5c, Nt5c2, Nt5c3b,
Nt5el, Ntmt1, Nucb2, Nucleolin, Nudt10, Nufip1, Numb, Nup155, Nup188, Nup42, Nup62cl, Nup85, Nwd1, Nxn, Nxnl2, Nxpe5, Nxph4, Oacyl, Oas1b, Oas1c, Ociad2, Ocln, Ogdhl, Ola1, Olfml2a,
Olfml3, Ooep, Opcml, Opn3, Oprd1, Or13c7b, Or52n4, Or6d12, Orc1, Orc3, Orc6, Orm3, Osbpl3, Oser1, Otud1, Otud7a, Ovca2, Oxct2a, Oxct2b, P2rx6, P4ha2, P4ha3, P4hb, P4htm, Pa2g4,
Pabpc4l, Pabpc5, Pacs1, Pacs2, Pacsin1, Paip2b, Pak6, Pam, Papss2, Paqr4, Paqr5, Pard6a, Pard6b, Parvb, Patl1, Pbdc1, Pbrm1, Pbx3, Pbx4, Pcbp3, Pcca, Pcdh9, Pcnp, Pcnx2, Pcsk2,
Pcx, Pdcd6, Pde4dip, Pde6d, Pde8b, Pde9a, Pdgfd, Pdgfrl, Pdhb, Pdhx, Pdk4, Pdp1, Pdpk1, Pdss1, Pdxdc1, Pdyn, Peli3, Perp, Pex11g, Pex12, Pex13, Pex5l, Pgap1, Pgap2, Pgap3,
Pgap4, Pgcka1, Pglyrp2, Pgm5, Pgrmc2, Phactr2, Phax, Phf11, Phf11a, Phf11b, Phf2, Phf5a, Phf7, Phldb2, Phlpp2, Phospho2, Phtf1, Pi4k2a, Pick1, Pigp, Pigq, Pigt, Pigx, Pigyl, Pih1d1,
Pik3c2a, Pip4p1, Pisd, Pitx3, Pkdcc, Pkdrej, Pkhd1l1, Pkia, Pla2g4e, Pla2g5, Pla2r1, Plcl1, Pld1, Pld3, Plekha5, Plekhd1, Plekhd1os, Plekhg6, Plekhh3, Plekhm2, Plekhm3, Plk1, Plod3, Plp2, Plppr5,
Pltp, Plvap, Ccn3, Plxna3, Pm20d1, Pmaip1, Pnck, Pnpla7, Pnpt1, Poc1a, Poglut3, Poldip2, Poll, Polq, Polr1b, Polr2f, Polr2k, Polr3g, Polr3k, Polrmt, Pomt2, Pop5, Ppa1, Ppfia2, Ppfibp2,
Ppib, Ppl, Ppp1r13b, Ppp1r35, Ppp1r7, Ppp2r1b, Ppp3r2, Ppp4r4, Pqbp1, Prcp, Prdm2, Prdx5, Prelid3a, Mbp, Prickle2, Prkag3, Prkch, Prkcz, Prkra, Prkrip1, Prmt2, Prnd, Prorp, Prox2, Prpf3,
Prpf38a, Prpf40b, Prr15, Prr23a1, Prr3, Prr5, Prrt3, Prss23, Prss35, Prss44, Prss51, Prss57, Prune1, Prxl2a, Psd2, Psenen, Psmb8, Psmc3ip, Psmc5, Psmd10, Psmg1, Psmg4, Psph, Ptcd1, Ptcd2,
Ptch2, Ptchd1, Ptges3l, Ptgfrn, Ptgir, Ptgis, Ptgr1, Ptgs2os, Ptk7, Ptma, Ptpn14, Ptpn22, Ptprd, Ptprn2, Ptprr, Pxdn, Pxmp4, Pxylp1, Pygo1, Pygo2, Qpctl, Qtgal, R3hdm4, Rab11fip2, Rab11fip4,
Rab11fip4os1, Rab19, Rab26os, Rab39a, Rab3a, Rab3ip, Rab40c, Rab6b, Rabggta, Rabl3, Rac3, Rack1, Rad23a, Rad51ap1, Rad51ap2, Rad51c, Rad52, Radx, Raet1d, Raet1e, Rag1, Ramac, Ramp1, Ranbp6, Rangrf,
Rap1gds1, Rapgef4, Rars2, Rasgef1c, Rasl11b, Rasl12, Rassf5, Rassf6, Rb1cc1, Rbm18, Rbm22, Rbm3os, Rbm46, Rbm6, Rbms2, Rbx1, Rcan2, Rcn3, Pan2, Reck, Recql5, Rell1, Reln, Rem1, Rem2,
Retreg3, Rexo5, Rfc4, Rfx2, Rfx3, Rgl3, Rgs22, Rgs4, Rgs8, Rgs9, Rhno1, Rhou, Rhpn2, Ric3, Rimkla, Rimklb, Rin1, Ripk1, Ripk3, Rita1, Rln1, Rmi1, Rmi2, Rnf113a1, Rnf144b,
Rnf151, Rnf17, Rnf20, Rnf224, Rnf227, Rnf39, Rnf6, Robo3, Rp9, Rpa3, Rpain, Rpap1, Rpap2, Rpl28, Rpl7l1, Rpp25, Rpph1, Rprl3, Rps25, Rps6kb1, Rps6kb2, Rpusd1, Rpusd4, Rrp12, Rrp8,
Rsl1, Rsl1d1, Rsph3b, Rsph4a, Rspo4, Rundc3b, Runx2, Rwdd4a, Rybp, S100a13, Sacm1l, Samd12, Sanbr, Sap30bp, Sarnp, Sart1, Sbf2, Sbk2, Sbspon, Scaper, Scarletltr, Scg3, Scgb1b20, Scgb2b24, Scml2,
Scn3b, Scn5a, Scn8a, Scrn1, Sct, Scube2, Sdhaf3, Sdk1, Sdr39u1, Sec23b, Sec61b, Sema3f, Sema4b, Sema4g, Sema5b, Sema6c, Senp8, Septin11, Septin2, Septin6, Serp2, Serpinb6a, Sertad4b, Sestd1, Aig1,
Sf3b2, Sf3b4, Sfr1, Sfrp4, Sgcb, Sgcd, Sgms1, Sgsm1, Sh2b2, Sh2d1b1, Sh2d3c, Sh3bp5, Sh3pxd2a, Sh3rf1, Sh3yl1, Shc2, Shc4, Shd, Shisa3, Shox2, Shroom2, Siae, Sil1, Sipa1l1, Sir2l1,
Sirt4, Ska2, Skic3, Skida1, Skor1, Slc12a2, Slc12a6, Slc13a5, Slc14a1, Slc16a12, Slc16a9, Slc17a7, Slc18b1, Slc19a3, Slc1a7, Slc22a15, Slc22a16, Slc22a17, Slc25a16, Slc25a28, Slc25a29, Slc25a31, Slc25a39, Slc25a42, Slc26a6,
Slc29a2, Slc29a4, Slc2a8, Slc30a4, Slc35d1, Slc36a4, Nat2, Sat2, Slc38a9, Slc39a11, Slc39a6, Slc40a1, Slc44a3, Slc44a5, Slc49a3, Slc4a8, Slc52a2, Slc52a3, Slc60a1, Slc60a2-ps1, Slc67a2, Slc7a6os, Slc9a9, Slc9d1, Slco4a1,
Slf1, Slx1b, Smarca4, Smarcal1, Smarcb1, Smarcd3, Smchd1, Smg7, Smim10l1, Smim20, Smim30, Smim33, Smim8, Smpd4, Snai2, Snapc4, Sncb, Snip1, Snora16a, Snora24, Snora2b, Snord45c, Snord68, Snord89, Snrnp200,
Snrnp35, Snrpa1, Sntg2, Snupn, Snx11, Snx19, Snx21, Snx7, Soat2, Socs5, Son, Sos2, Sox11, Sox8, Spaca9, Spag1, Spag16, Spata7, Spats1, Spats2, Spats2l, Spcs1, Spdl1, Specc1, Spef1,
Spef1l, Spin1, Spin2c, Spink2, Spmap2l, Spmip4, Spock1, Spopl, Spring1, Sprn, Spsb4, Spty2d1, Sra1, Srbd1, Srcin1, Srd5a2, Srebf1, Srek1ip1, Srp14, Srp19, Srpk3, Srpra, Srrm1, Srsf6, Ssbp3,
Ssbp4, St8sia1, St8sia5, St8sia6, Stag1, Stard13, Stard7, Stat2, Stau2, Stk32b, Stk33, Stk35os1, Stmn1, Stoml2, Strada, Stradb, Stx16, Stx18, Stxbp6, Sugt1, Sumf1, Suox, Supt16, Supt3, Surf1,
Surf6, Suv39h2, Sv2c, Syn2, Syndig1l, Syne2, Synj1, Syp, Sypl2, Syt10, Syt14, Syt16, Syt7, Syt9, Szt2, Taf1d, Taf6, Taf7, Tafa3, Tal2, Tamm41, Tasp1, Tbc1d16, Tbc1d32, Tbca,
Tbk1, Tbl2, Tbr1, Tbx20, Tc2n, Tcaf2, Tcam1, Tceal1, Tceal8, Tcf20, Tcn2, Tcp1, TCTE3, Tctn3, Tdrd5, Tdrkh, Tdrp, Tead1, Tef, Tefm, Tert, Tespa1, Tex264, Tex44, Tfap2a,
Tfcp2, Tfcp2l1, Tfec, Tfip11, Tfpi2, Tgfa, Tgfbrap1, Tgm1, Tgm5, Thada, Thap1, Thap12, Thbs4, Them4, Thoc7, Thop1, Thtpa, Timcc, Timm8a1, Timmdc1, Tlcd2, Tle2, Tle4, Tll1, Tll2,
Tlr2, Tlr5, Tlx2, Tm6sf2, Tm9sf2, Tm9sf4, Tma7, Tmc6, Tmc7, Tmed1, Tmed7, Tmed9, Tmem106c, Tmem114, Tmem117, Tmem121, Tmem126b, Tmem128, Tmem129, Tmem132c, Tmem144, Tmem145, Tmem167, Tmem167b, Tmem168,
Tmem176a, Tmem178, Tmem184c, Tmem203, Tmem237, Tmem25, Tmem260, Tmem38b, Tmem53, Tmem54, Tmem62, Tmem63b, Tmem63c, Tmem74, Tmem9, Tmem98, Tmprss12, Tmsb15b1, Tmsb15l, Tmtc1, Tmtc4, Tmx2, Tnfaip6, Tnfrsf22, Tnfrsf25,
Tnfsf9, Tob1, Tomm6, Top1mt, Tox3, Lcp1, Tpgs2, Tppp3, Tprkb, Tradd, Trafd1, Trak2, Tram1l1, Trappc11, Trappc13, Trerf1, Trf, Trim26, Triobp, Trip13, Triqk, Trir, Trmt10a, Trmt112, Trmt1l,
Troap, Trp53bp1, Trp53bp2, Trpa1, Trpc3, Trpv3, Trpv4, Tsacc, Tsc1, Tsga10, Tsn, Tspan15, Tspan3, Tspan6, Tspan8, Tssc4, Tssk6, Tstd2, Ttk, Ttc1, Ttc17, Ttc19, Ttc27, Ttc8, Tti2,
Ttll7, Ttll9, Ttyh1, Tubb4b, Tubgcp2, Tubgcp6, Tuft1, Tug1, Tulp3, Tulp4, Tusc1, Twist2, Tyro3, U2af1l4, Uaca, Ubap2l, Ube2d1, Ube2f, Ube2k, Ube2t, Ube4a, Ubl5, Ubn1, Ubox5, Ubxn8,
Ufd1, Ufsp2, Uggt1, Uggt2, Umad1, Unc45a, Unc5c, Unc5d, Upf2, Upf3a, Uqcr10, Urb1, Usf2, Usp1, Usp13, Usp19, Usp39, Usp43, Usp5, Usp53, Utp14a, Utp20, Utp3, Utp6, Uvrag,
Uvssa, Uxt, Vax2, Vgll2, Vim, Vipr2, Virma, Vma12, Vma21, Vmac, Vmn2r29, Vps26c, Vps35, Vrk3, Vsig10, Vstm2a, Vwa2, Vwa8, Washc1, Wbp2, Wdr17, Wdr3, Wdr31, Wdr38, Wdr53,
Wdr62, Wdr7, Wdr74, Wdr77, Wfs1, Wnt11, Wnt9b, Wwox, Wwtr1, Xkr4, Xpo5, Rad51, Xrcc5, Yaf2, Yes1, Yme1l1, Yod1, Ypel1, Ythdc2, Ywhaz, Zbed4, Zbtb14, Zbtb25, Zbtb39, Zbtb6,
Zbtb7c, Zbtb9, Zc2hc1a, Zc2hc1c, Zc3h18, Zc4h2, Zcchc17, Zcchc9, Zdhhc12, Zdhhc2, Zdhhc6, Zdhhc7, Zfand1, Zfand6, Zfas1, Zfp1, Zfp1006, Zfp1008, Zfp105, Zfp142, Zfp146, Zfp182, Zfp184, Zfp185, Zfp189,
Zfp235, Zfp236, Zfp24, Zfp28, Zfp300, Zfp316, Zfp334, Zfp345, Zfp346, Zfp36l1, Zfp37, Zfp382, Zfp383, Zfp384, Zfp385b, Zfp407, Zfp433, Zfp445, Zfp456, Zfp459, Zfp46, Zfp472, Zfp473, Zfp493, Zfp511,
Zfp518b, Zfp558, Zfp568, Zfp575, Zfp600, Zfp607a, Zfp612, Zfp618, Zfp619, Zfp62, Zfp641, Zfp661, Zfp667, Zfp672, Zfp677, Zfp687, Zfp688, Zfp696, Zfp707, Zfp729a, Zfp758, Zfp768, Zfp78, Zfp790, Zfp800,
Zfp819, Zfp825, Zfp85os, Zfp867, Zfp9, Zfp92, Zfp932, Zfp934, Zfp938, Zfp94, Zfp940, Zfp942, Zfp944, Zfp946, Zfp947, Zfp960, Zfp97, Zfp974, Zfp975, Zfp976, Zfyve16, Zfyve19, Zhx1, Zhx2, Zhx3,
Zic2, Zim1, Zkscan16, Zkscan2, Zkscan5, Zmat4, Zmym6, Zpbp2, Zscan20, Zswim5, Zswim7, Zswim9, Zup1, Zyg11a, Zyg11b, Zzef1
